Organism: Drosophila melanogaster
Source: Alliance of Genome Resources curated wild-type expression

Genes expressed here (2):
- CCAP (Crustacean cardioactive peptide): (P-stage, in situ reporter) PMID:23914156; (third instar larval stage, in situ reporter) PMID:23914156
- Mip (Myoinhibiting peptide precursor): (prepupal stage, in situ reporter) PMID:26401953

Structure: pupal A8-A9 late CCAP neuron
Pupal late CCAP neuron whose soma is located in abdominal neuromeres A8 to A9 (Veverytsa and Allan, 2012). It does not express Bursicon (Zhao et al., 2008; Veverytsa and Allan, 2012). There are three of these cells on each side (Veverytsa and Allan, 2012). It is involved in head eversion during pupal ecdysis (Veverytsa and Allan, 2012).
Identifier: FBbt:00111334
Synonyms: late A8/A9 CCAP neuron; posterior lateral CCAP neuron; pupal CCAP-PL
Parent terms: is a pupal late CCAP neuron
